mRNA stabilization
Candida albicans SC5314, Gene Ontology annotations

Prevention of degradation of mRNA molecules. In the absence of compensating changes in other processes, the slowing of mRNA degradation can result in an overall increase in the population of active mRNA molecules.

Identifier: GO:0048255
Parent terms: is a regulation of mRNA stability; is a RNA stabilization; is a negative regulation of mRNA catabolic process
Child terms with annotated genes: 3'-UTR-mediated mRNA stabilization (1)
Aspect: biological process
Evidence codes: IBA biological aspect of ancestor

Genes annotated directly (1):
- CAALFM_CR03350CA (uncharacterized protein): involved in, IBA

Further genes annotated to more specific terms (1):
- CAALFM_C603380WA (uncharacterized protein)
